hnrnp
Homo sapiens, Harmonizome dataset GeneRIF Biological Term Annotations

Set type: biological term
Association: gene-biological term associations from literature-supported statements describing functions of genes
Measurement: association by literature curation

Genes (155):
APP, BRF2, HNRNPF, CFLAR, CASP3, CDKN1A, RBFOX2, CNBP, HNRNPA1, ITGAM, ELAVL1, MIRLET7A1, PKM, RBMX, VEGFA, BCL2, HNRNPDL, HNRNPH1, FUS, CSDE1, NPPA, TPM2, PPP1CA, CHRNA1, HNRNPH1P3,
BCL2L1, EGFR, CASP9, INSR, EIF3F, KPNA1, CSTF2T, DDR1, XIAP, MALAT1, ARVCF, NEWENTRY, HNRNPU, SNRNP70, AKT1, ZFP36, MBNL1, BRF1, HNRNPA2B1, LGALS3, SRC, BAX, DDX5, SRSF5, ELAVL2,
U2AF2, G6PD, SRSF1, COL3A1, MIR16-1, CELF1, ATXN10, HNRNPK, PKLR, FGG, ENOX2, SRSF2, KHDRBS1, MDM2, RNF14, TXNIP, SFPQ, LARP7, FMR1, HNRNPH2, SYNCRIP, PTEN, RBFOX1, MYC, FRAT2,
PCBP1, SMN2, AGER, SPP1, PTBP1, TARDBP, TERC, MMP12, SLC2A1, C9orf72, SPI1, F9, INS, SEPTIN6, S100B, HNRNPR, TP53INP2, HNRNPD, CDKN2A, HNRNPM, NONO, PTPN11, RBMXP1, MAPK14, AR,
TNPO1, ANXA1, TAF15, PCBP2, KRAS, PRMT1, EGR1, PTPRC, MIR18A, SREBF1, CEACAM1, KHSRP, PRKCD, CCND1, HNRNPC, APOBEC3C, STK3, FAS, HNRNPLL, HNRNPL, EZR, TP53, CBX5, ARAF, FGFR2,
U2AF1, LDLR, HNRNPA3, TNPO2, RPL3, MKNK1, REST, PTGS2, TYMP, CAMK4, ANKRD28, RBMY1A1, RBMXL2, ROCK1, TRA2B, FGB, TUBB4B, KAT2B, ZMAT3, BCL2L11, CDH2, PABPN1, RBM42, DMPK, GZMM,
HNRNPA3P1, CKAP5, TLE4, SRSF9, NOS3
